Organism: Mus musculus
Source: Enrichr library Allen Brain Atlas
Set type: genes expressed above or below the brain average in a brain structure
Resource: http://www.brain-map.org/

Up-regulated or higher (301):
Aadacl4, Abca4, Ace, Acer2, Ackr5, Acp1, ACSM2A, Ada, Adck2, Adgrf2, Adgrg3, Adgrg4, Agpat2, Alkbh4, Alpk2, Als2, Anxa9, Aqp5, Arhgap33, Arhgef12, Arid5a, Asb11, Asb2, Astn2, Atad2b,
Atp2a3, Atxn7l1, Bdkrb1, Bnc2, Boc, Bpifa2, Btg1, Bzw2, C10ORF76, C12ORF71, C15ORF43, C17ORF64, C19ORF24, C1ORF115, C1ORF21, C20ORF173, C3ORF18, C6ORF136, C8b, Ca7, Casq2, Ccdc117, Ccdc126, Ccdc157, Ccdc63,
Ccdc85a, Cd28, Cdc37, Cdh15, Cdh17, Cdh3, Cep192, Cep295nl, Cep70, Chd7, Chn2, Chrna9, Chst14, Cldn1, Cldn2, Clec12a, Cnksr3, Corin, Cox4i2, Cpne3, Cryba2, Ctnna1, Cul5, Cxcr5, Cyp20a1,
CYP4F12, Cysltr1, Dctd, Dennd10, Dipk1c, Edar, Eef1akmt2, Efnb1, Elovl2, Emx2, Eogt, Ephx1, Exph5, Ezr, F13a1, F5, Faf1, Fam107a, Fam117a, Fancg, Fbln5, Fbxl9, Fignl1, Fmn1, Foxd1,
Foxd3, Fzd4, Fzd9, Ggh, Ghsr, Gja5, Glb1l2, Gldn, Gnat3, Gng13, Gosr1, Gpr132, Gpr33, Gprc5c, Grin2c, Grxcr2, Gsx1, Gsx2, Gzma, Higd1b, Hoxb9, Hp, Ifne, Igfbp2, Il1a,
Il6, Isx, Jmjd8, Kcnk1, Kcnk18, Kcnq4, Kctd8, Kdm6a, KIAA0247, KIAA2026, Klrb1, Krt14, Krt4, Lep, Lgals3, LOC100130301, LOC100507656, LOC81691, Lpp, Lpxn, Lrat, Lrrc26, Lrrc32, Lrrc8a, Mafb,
Mei1, Meltf, Mex3a, Mis18bp1, Mmp24, Morc1, Mpp7, Mr1, Mreg, Mms19, Mtus1, Muc6, Myh14, Naalad2, Naga, Ndp, Neurod1, Nfe2, Nfya, Ngfr, Nipal4, Nmu, Nobox, Nol10, Notch2,
Notch3, Nrm, Ooep, Or51b6, Or51s1, Or52b4, Or6a2, Osgin1, Otog, Otx2, P2ry13, Pag1, Pbxip1, Pcdhgb7, Pcgf1, Pcolce, Pcp2, Pds5b, Pex10, Pggt1b, Pgls, Phldb2, Pik3c2a, Pla2g2d, Pla2g6,
Plag1, Plek2, Pold4, Pole, Pomc, Popdc1, Pou2f1, Psd2, Pth1r, Ptpn6, Pvalb, Pycr3, Pygm, Radil, Ranbp10, Rdh12, Rgs1, Rhbdf2, Rhoq, Ropn1l, Rps6ka1, Rtl4, S100a8, S1pr3, Saxo2,
Scn10a, Serpinb9, Sap130, Sh2d4b, Slc12a7, Slc16a9, Slc22a14, Slc22a4, Slc25a31, Slc2a10, Slc2a5, SLCO1A2, Smc1b, Snrk, Sostdc1, Sox6, Spatc1, Sprr3, Sspo, Stk17b, Ston1, Stxbp3, Styk1, Svep1, Synrg,
Taar5, Tas2r146-ps1, TAS2R4, TAS2R40, Tbx10, Tcn2, Tek, Tekt4, Tex13a, Tfap4, Tjp2, Tle3, Tll1, Tlx1, Tmem120b, Tmem154, Tmod4, Tor3a, Lcp1, TP53BP2, Trarg1, Trpc5, Trpm3, Trpv4, Tsfm,
Tssc4, Ube2d2a, Unc119b, Unc13d, Unc5cl, Vasn, Vcam1, Vsig10, Vwa3a, Vwa5b1, Vwc2, Wdr54, Wdr86, Wdsub1, Wfdc1, Wfdc2, Whrn, Wipf1, Xkr8, Zbtb39, Zcchc8, Zfp36l1, Zfp488, Zic2, ZNF175,
ZNF502

Down-regulated or lower (300):
Clspn, Tmem87b, Donson, Ugdh, Psd, Prmt1, Srsf1, Kcnn3, Scn3b, Lmod3, Rnf168, Magohb, Fuca1, Cpne6, Cacna2d1, Srek1, Cacng4, Fbxw2, Wipi2, ZNF773, P4hb, Timcc, Shoc2, Rasgef1a, Dbndd2,
Pdpk1, Kidins220, Ppp1cb, Agbl1, Phlpp2, Tmeff2, Grb2, C11ORF73, Bcr, Arhgef10l, Fcna, Atp6v0e2, Copg2, Usp29, Kctd4, Stau2, C12ORF50, Zfr2, Cit, Tapbp, Rtl1, Denr, Lta4h, Srr, Clcn1,
Cdk10, Map4k5, Cdk4, Agl, Dpysl5, Pafah1b1, Trub2, Sf3b1, Arnt2, Nup205, Zmym2, Stard3nl, Mrps6, Cd200, Mlc1, Abi1, Rps11, Tcerg1l, Brd3, Jag2, Spock3, B3GNT1, Tro, Cyld, Cib2,
Ttc7, Chmp1b, Arl16, Nfatc2, Ddost, Fbxw11, Herc4, Sirt4, Trp53bp1, Lyrm4, Pgrmc1, Asb7, Nectin2, Smarca1, Psme1, Scn2a, Rnpep, Fbxl2, Wipf2, Rps6kl1, Cnpy3, Tmem238, Wdr6, Eif2s2, Map2k4,
Col6a2, Arfgap2, Ppm1g, Rrp15, Dguok, Sbf1, Txndc17, Slc23a2, Zdhhc22, Dcun1d4, Usp27x, Tmem50a, Zfp523, Or4k5, Ppp3ca, Lrrc7, Hdgfl3, Fam76a, Nipal3, Mbd5, Fscn1, Pom121l2, Erp44, C1galt1c1, Rpl10,
Zfyve16, Mrps5, Nub1, Sub1, Pkmyt1, Rab3gap1, Med11, Rab26, Dnaaf5, Atp8a1, Arvcf, Ephb6, Man1b1, Zfp74, Sgsm2, Rps6ka4, Dcp1b, Cep170, Unc13a, Prpf18, Tfe3, Vgf, Ids, Lin28b, Bbs4,
Wdr1, Sh3glb2, Mboat7, Clcn2, Ica1l, Rab40b, Set, Pcdh19, Tafa5, Spen, C10ORF2, Shc3, Garnl3, Snapc2, Hnrnpab, Srp14, Csmd3, Alg5, Thap4, Esd, Fbxo10, Slc7a4, Ate1, Dlk2, Slc1a4,
Begain, Nsf, Vapa, P4htm, Lrrc4b, C19ORF66, Fbxl12, Cer1, Ntsr2, Robo1, St8sia3, Cd80, Akap11, Ppp2r1a, Pdxp, Chd5, Brd1, Srsf3, Aff4, Pam, Pitx1, Sugp2, Cpne1, Cpsf2, Susd2,
Pnck, Cdh10, Nudcd1, Pcdh11x, Pcdh17, Stard4, Nudt11, Golga5, Rbbp7, Mapt, Crhbp, Uchl3, Ttyh3, Sim2, Cspg5, Creld2, Spata9, L3mbtl1, Oscp1, Wac, Atp2b4, Rhov, Spred3, Pias2, Sez6l,
Rpl21, Sdf4, Pym1, Hap1, Gps1, Zfp879, Cox19, Mid1, Bank1, D130043K22Rik, ZNF483, Rasgrf2, Nfrkb, Zfp1, Lpcat1, Tyr, Cacna1h, Olfm2, Spesp1, Dusp7, Fbxo25, C19ORF53, Mapk11, Mid2, Jpt1,
Gpm6a, Farsb, Sigirr, Rgs2, Tmem179, Mecp2, Fam50a, N4bp1, Vstm2b, Gtpbp4, Ngb, Grin3a, Ralyl, Fxyd6, Gdf3, Fubp3, L1cam, Atg9b, Spats2l, Camkk1, Cdh13, Nme5, Htt, Isyna1, B4galnt2, Neil1,
S100pbp, Wrnip1, Ly6h, Cdk9, Trerf1, Actr8, Myef2, Zcchc12, Atp6ap1, Fstl5, Rpl27a, Nxph1, Tnfrsf13c, Sppl3, C12ORF45, Nlgn1, Adh4, Creg2, Ptprg, Lhfpl4, Arl6ip5, Dynll1, Svop, Rgs17

Gene set: r2 part of anteroventral cochlear nucleus
